# 1-alpha,25-dihydroxyvitamin D3 23-hydroxylase activity

Organism: Gallus gallus
Source: Gene Ontology annotations
Aspect: molecular function
Evidence codes: IEA electronic annotation

Catatlysis of the reaction: calcitriol + 2 H+ + O2 + 2 reduced [adrenodoxin] = 1alpha,23S,25-trihydroxycholecalciferol + H2O + 2 oxidized [adrenodoxin].

Genes annotated directly (1):
- CYP24A1 (cytochrome P450 family 24 subfamily A member 1): enables, IEA

Identifier: GO:0062181
Parent terms: is a vitamin D 23-hydroxylase activity
